lens subluxation
Xenopus laevis, Alliance of Genome Resources disease annotations

Incomplete rupture of the zonule with the displaced lens remaining behind the pupil. In dislocation, or complete rupture, the lens is displaced forward into the anterior chamber or backward into the vitreous body. When congenital, this condition is known as ECTOPIA LENTIS.

Identifier: DOID:11364
Synonyms: lens dislocation; Lens Dislocation and Subluxation; Lens Dislocations; lens subluxations; subluxation of lens
Parent terms: is a lens disease
Child terms with annotated genes: Ectopia Lentis (5)
Evidence codes: IEA electronic annotation

Associated genes (2):
- fbn1.S (fibrillin 1 S homeolog): implicated via orthology, IEA based on FBN1 (Hsa)
- fbn1.L (fibrillin 1 L homeolog): implicated via orthology, IEA based on FBN1 (Hsa)

Further genes annotated to more specific terms (3):
adamtsl4.L, adamtsl4.S, hspg2.L
